Disease: prostate carcinoma
Species: Rattus norvegicus
Database: Alliance of Genome Resources disease annotations
Description: A prostate cancer that has material basis in abnormally proliferating cells derives from epithelial cells.
Identifier: DOID:10286
Synonyms: carcinoma of prostate
Parent terms: is a prostate cancer; is a carcinoma
Child terms with annotated genes: castration-resistant prostate carcinoma (11); prostate adenocarcinoma (35); prostate carcinoma in situ (38)
Evidence codes: IDA direct assay; IEA electronic annotation; IEP expression pattern

Associated genes (41):
- Casp6 (caspase 6): marker, IEP PMID:11406539
- Tp73 (tumor protein p73): marker via orthology, IEA based on TP73 (Hsa)
- Igf1r (insulin-like growth factor 1 receptor): marker, IEP PMID:18079205
- Stat6 (signal transducer and activator of transcription 6): implicated via orthology, IEA based on STAT6 (Hsa)
- Azgp1 (alpha-2-glycoprotein 1, zinc-binding): implicated via orthology, IEA based on AZGP1 (Hsa)
- Eif3h (eukaryotic translation initiation factor 3, subunit H): implicated via orthology, IEA based on EIF3H (Hsa)
- Chi3l1 (chitinase 3 like 1): marker via orthology, IEA based on CHI3L1 (Hsa)
- Angpt1 (angiopoietin 1): marker via orthology, IEA based on ANGPT1 (Hsa)
- Hdac2 (histone deacetylase 2): marker via orthology, IEA based on HDAC2 (Hsa)
- Spint1 (serine peptidase inhibitor, Kunitz type 1): marker via orthology, IEA based on SPINT1 (Hsa)
- Mmp7 (matrix metallopeptidase 7): implicated, IDA PMID:11406539
- Bcl2l1 (Bcl2-like 1): implicated via orthology, IEA based on BCL2L1 (Hsa)
- Crkl (CRK like proto-oncogene, adaptor protein): marker via orthology, IEA based on CRKL (Hsa)
- Spp1 (secreted phosphoprotein 1): implicated via orthology, IEA based on SPP1 (Hsa)
- Bax (BCL2 associated X, apoptosis regulator): marker via orthology, IEA based on BAX (Hsa)
- Akt2 (AKT serine/threonine kinase 2): implicated via orthology, IEA based on AKT2 (Hsa)
- Mgp (matrix Gla protein): marker via orthology, IEA based on MGP (Hsa)
- Met (MET proto-oncogene, receptor tyrosine kinase): marker via orthology, IEA based on MET (Hsa)
- Cga (glycoprotein hormones, alpha polypeptide): marker via orthology, IEA based on CGA (Hsa)
- Tmbim6 (transmembrane BAX inhibitor motif containing 6): marker via orthology, IEA based on TMBIM6 (Hsa)
- Plk1 (polo-like kinase 1): marker via orthology, IEA based on PLK1 (Hsa)
- Bmp4 (bone morphogenetic protein 4): marker via orthology, IEA based on BMP4 (Hsa)
- Stat3 (signal transducer and activator of transcription 3): implicated via orthology, IEA based on STAT3 (Hsa)
- Atf4 (activating transcription factor 4): implicated via orthology, IEA based on ATF4 (Hsa)
- Skp2 (S-phase kinase associated protein 2): implicated via orthology, IEA based on SKP2 (Hsa)
- Sars1 (seryl-tRNA synthetase 1): marker via orthology, IEA based on SARS1 (Hsa)
- Inha (inhibin subunit alpha): implicated via orthology, IEA based on INHA (Hsa)
- Bcl2l14 (Bcl2-like 14): marker via orthology, IEA based on BCL2L14 (Hsa)
- Bad (BCL2-associated agonist of cell death): marker via orthology, IEA based on BAD (Hsa)
- Prkca (protein kinase C, alpha): implicated via orthology, IEA based on PRKCA (Hsa)
- Bax-ps2 (BCL2-associated X protein, pseudogene 2): marker via orthology, IEA based on BAX (Hsa)
- Jun (Jun proto-oncogene, AP-1 transcription factor subunit): marker via orthology, IEA based on JUN (Hsa)
- E2f5 (E2F transcription factor 5): implicated via orthology, IEA based on E2F5 (Hsa)
- Mki67 (marker of proliferation Ki-67): implicated, IDA PMID:22268182
- Hdac3 (histone deacetylase 3): marker via orthology, IEA based on HDAC3 (Hsa)
- Hmbs (hydroxymethylbilane synthase): marker via orthology, IEA based on HMBS (Hsa)
- Ghrh (growth hormone releasing hormone): marker via orthology, IEA based on GHRH (Hsa)
- Cdk13 (cyclin-dependent kinase 13): implicated via orthology, IEA based on CDK13 (Hsa)
- Pdgfd (platelet derived growth factor D): marker via orthology, IEA based on PDGFD (Hsa)
- Nme1 (NME/NM23 nucleoside diphosphate kinase 1): marker via orthology, IEA based on NME1 (Hsa)
- Bmp2 (bone morphogenetic protein 2): marker via orthology, IEA based on BMP2 (Hsa)

Further genes annotated to more specific terms (79):
Adipoq, Adipor1, Akr1c1, Akr1c12l1, Akr1c13, Akr1c14, Akr1c19, Akr1c3, Akr1c3l1, Akt1, Akt3, Amacr, Apex1, Ar, Areg, Atm, Aurka, Aurkb, Bin1, Braf, Btg2, Camk2n1, Carm1, Ccnb1, Ccne2,
Cd9, Cdkn1b, Chd1, Clu, Creb3l4, Csf1r, Cyp19a1, Esr1, Esr2, Fgf2, Fgf6, Fgf8, Flt1, Fzd4, Grb2, Gstp1, Hdac1, Hdac1l, Igf1, Ikbkb, Ilk, Insr, Kdr, Lef1, Lrp1,
Map2k1, Map2k4, Map2k6, Map2k7, Mapk1, Myc, Ncoa2, Nfkbia, Nuf2, Pam, Pdgfa, Pdgfra, Phb1, Phb1l2, Pik3cb, Prkcq, Prss8, Ptgs2, Raf1, Rela, Rxra, Slc30a4, Smad4, St14, Stat1,
Stat4, Stat5a, Timp4, Tp63
